Organism: Gallus gallus
Source: Gene Ontology annotations
Aspect: cellular component
Evidence codes: IBA biological aspect of ancestor; IEA electronic annotation

Genes annotated directly (3):
- KALRN (kalirin RhoGEF kinase): is active in, IBA
- NMNAT2 (nicotinamide nucleotide adenylyltransferase 2): located in, IEA
- TRIO (trio Rho guanine nucleotide exchange factor): is active in, IBA

Further genes annotated to more specific terms (96):
A0A8V0Z5U7, A0A8V0ZNI0, APC, APC2, ATG14, ATM, BECN1, C1QA, CDH1, CDH10, CDH11, CDH12, CDH13, CDH15, CDH17, CDH19, CDH2, CDH20, CDH22, CDH3, CDH4, CDH5, CDH6, CDH7, CDH8,
CDH9, CDHR1, CDHR5, COQ2, COQ3, COQ4, COQ5, COQ6, COQ7, COQ8A, CTNNA1, CTNNA2, CTNNB1, CTNND1, DNAJC6, EMC2, FGF22, GNA11, GNA12, GNA13, GNA14, GNAI1, GNAI2, GNAI3, GNAL,
GNAO1, GNAQ, GNAS, GNAT1, GNAT2, GNAT3, GNAZ, GNB1, GNB3, GNB4, GNB5, GNG10, GNG11, GNG12, GNG13, GNG2, GNG4, GNG5, GNG7, GNGT2, JAK1, JAK2, JAK3, JUP, LOC414835,
MYD88, NRBF2, PICALM, PICALML, PIK3CA, PIK3CD, PIK3R1, PIK3R2, PIK3R3, PIK3R4, PIK3R5, PIK3R6, RB1CC1, RPH3A, SNAP91, TGM3, TIRAP, ULK1, UVRAG, VWC2, ZFYVE1

GO term: extrinsic component of membrane
The component of a membrane consisting of gene products and protein complexes that are loosely bound to one of its surfaces, but not integrated into the hydrophobic region.
Identifier: GO:0019898
Synonyms: extrinsic to membrane; peripheral membrane protein
Parent terms: is a cellular anatomical structure; part of membrane
Child terms with annotated genes: phosphatidylinositol 3-kinase complex (14); extrinsic component of plasma membrane (70); extrinsic component of organelle membrane (13)
